Relations of Homo sapiens ENSA in curated interaction databases, through Pathway Commons

ENSA interacts with ABCC8 (HPRD) [PMID 9653196]; ACD (IntAct/BioGRID) [PMID 21044950]; ARIH2 (IntAct/BioGRID/HPRD) [PMID 16169070]; ATP12A (IntAct/BioGRID) [PMID 28514442]; B3GNT2 (BioGRID) [PMID 33961781]; BAP1 (BioGRID) [PMID 35446349]; BBS1 (BioGRID) [PMID 33961781]; BICD1 (BioGRID) [PMID 28718761]; CBX5 (IntAct/BioGRID) [PMID 28514442]; CFTR (IntAct) [PMID 36012204]; CHCHD4 (BioGRID) [PMID 33961781]; CLTA (BioGRID) [PMID 34079125]; CNKSR2 (IntAct) [PMID 17353931]; DCTN1 (BioGRID) [PMID 34079125]; DDX19B (IntAct/BioGRID) [PMID 28514442]; DNAJC2 (BioGRID) [PMID 33957083]; DNAJC22 (BioGRID) [PMID 33957083]; DNMT1 (IntAct/BioGRID) [PMID 21653829]; DPP9 (IntAct/BioGRID) [PMID 28514442, 33961781]; ENO2 (IntAct/BioGRID/HPRD) [PMID 16169070]; FGFR3 (IntAct) [PMID 32814053]; HNRNPH1 (BioGRID) [PMID 26760575]; HSPA8 (BioGRID) [PMID 32687490]; IREB2 (IntAct/BioGRID) [PMID 28514442]; KBTBD4 (BioGRID) [PMID 33417871].
ENSA interacts with KCTD15 (IntAct/HPRD) [PMID 16169070]; MCM3 (IntAct/BioGRID) [PMID 17353931]; MTMR4 (IntAct/BioGRID) [PMID 28514442]; NAA40 (BioGRID) [PMID 33916271]; OFD1 (IntAct/BioGRID) [PMID 28514442]; PEX6 (IntAct/BioGRID) [PMID 28514442]; PLPBP (BioGRID) [PMID 26344197]; POP7 (IntAct/BioGRID) [PMID 28514442]; POT1 (IntAct/BioGRID) [PMID 21044950]; PPME1 (IntAct/BioGRID) [PMID 28514442]; PPP2CA (IntAct/BioGRID) [PMID 27880917]; PPP2CB (IntAct/BioGRID) [PMID 27880917]; PPP2R1A (IntAct/BioGRID) [PMID 28330616]; PPP2R2A (IntAct/BioGRID) [PMID 28330616]; PPP2R2D (IntAct/BioGRID) [PMID 28330616]; PSEN1 (IntAct/BioGRID) [PMID 21163940]; QSOX1 (IntAct/BioGRID) [PMID 28514442]; RAB11FIP5 (BioGRID) [PMID 31536960]; RABGGTA (IntAct/BioGRID) [PMID 28514442, 33961781]; RAP2A (IntAct/BioGRID) [PMID 18230642, 18624398]; RIC8B (IntAct/BioGRID) [PMID 28514442]; RPP25 (IntAct/BioGRID) [PMID 28514442]; SCCPDH (IntAct/BioGRID) [PMID 28514442]; SLK (IntAct/BioGRID) [PMID 32707033]; SNCA (BioGRID) [PMID 17893145, 18973346].
ENSA interacts with SRPK2 (BioGRID) [PMID 26167880]; TAF1 (BIND) [PMID 12808131]; TES (BioGRID) [PMID 35831314]; TPPP2 (BioGRID) [PMID 33961781]; UBA5 (BioGRID) [PMID 33961781]; UBB (IntAct/BioGRID) [PMID 28514442]; UBQLN1 (IntAct) [PMID 32814053]; USP4 (IntAct/BioGRID) [PMID 28514442]; XPA (BioGRID) [PMID 33961781]; ZBTB2 (BioGRID) [PMID 33961781]; ZRANB1 (BioGRID) [PMID 35944360].